Organism: Drosophila melanogaster
Source: Alliance of Genome Resources disease annotations
Evidence codes: IEA electronic annotation

Associated genes (4):
- CG15818 (uncharacterized protein): implicated via orthology, IEA based on COLEC10 (Hsa)
- CG43797 (uncharacterized protein): implicated via orthology, IEA based on COLEC10 (Hsa)
- lectin-21Cb (lectin-21Cb): implicated via orthology, IEA based on COLEC10 (Hsa)
- lectin-22C (lectin-22C): implicated via orthology, IEA based on COLEC10 (Hsa)

Disease: 3MC syndrome 3
A 3MC syndrome that has material basis in a compound heterozygous mutation in the COLEC10 gene on chromosome 8q24.
Identifier: DOID:0060577
Synonyms: 3MC3; COLEC10-RELATED CONDITION; facial clefting syndrome, Gypsy type; Malpuech facial clefting syndrome; Malpuech syndrome
Parent terms: is a 3MC syndrome; is a congenital heart disease; is a Developmental Disabilities
